Organism: Homo sapiens
Source: Enrichr library Rare Diseases AutoRIF ARCHS4 Predictions
Set type: genes associated with a disease
Resource: https://amp.pharm.mssm.edu/geneshot/

Genes (200):
ACSL1, ACTN1, ACTR2, ADAM9, ADGRE2, AHNAK, ANO6, ANXA11, AP5B1, APOBR, AQP9, ARAP1, ARHGAP31, ARHGEF11, ARHGEF2, ATOSB, ATP13A3, ATP2B4, B4GALT5, BACH1, BCL3, BCL6, C5AR1, CAPN2, CAST,
CCDC71L, CCR1, CD4, CD68, CDC50A, CEBPB, CHMP4B, CHPF2, CHST11, CHST15, CPD, CSF2RB, CTDSP2, CTSS, CTSZ, DDR2, DENND5A, DYSF, ECE1, EFHD2, EHBP1L1, ELF4, ELL, EMILIN2, EPG5,
FBN1, FBRS, FMNL1, FNDC3B, FOSL2, FURIN, GNAI2, GNS, GRN, H6PD, HCK, HIPK3, HIVEP2, IFNGR2, IGF2R, IL13RA1, IL17RA, IQGAP1, ISY1-RAB43, ITGAM, ITGAX, ITGB1, ITM2B, KCTD12, KDM7A,
KHNYN, KIF13A, KLF13, LAMC1, LAMP1, LASP1, LILRB2, LILRB3, LRP1, LRP10, LYN, MAN2B1, MAP3K3, MAPKAPK2, MCL1, MGAT1, MICAL2, MMP14, MOB3C, MRC2, MSN, MVP, MXD1, MYH9, MYO1F,
MYO9B, MYOF, N4BP1, NADK, NAMPT, NCF2, NDEL1, NDST1, NEK7, NFE2L2, NIBAN1, NIBAN2, NOD2, NOTCH2, NUCB1, OGFR, OGFRL1, OSCAR, PACSIN2, PCNX1, PDCD1LG2, PHC2, PICALM, PIK3R5, PILRA,
PLEKHM2, PLEKHO2, PNPLA6, PPARD, PPM1M, PPP1R18, PPP1R9B, PRKCD, PSAP, PTPRJ, PXDC1, PXN, RAB35, RAPGEF1, RIPK1, RNF149, RNF19B, RXRA, SBNO2, SH2B3, SH3BP5L, SH3PXD2A, SIGLEC9, SIRPA, SLC12A6,
SLC15A3, SLC36A1, SLC6A6, SMAP2, SMPD1, SNX18, SNX33, SNX9, SPI1, STAT6, STK40, SUSD6, TBC1D2B, TCIRG1, TECPR2, TEP1, TFE3, TGFBR2, TGOLN2, TIMP2, TLN1, TLR1, TLR2, TLR4, TLR8,
TMBIM1, TMEM127, TMEM63B, TNFAIP2, TNFRSF1A, TNFRSF1B, TNIP1, TNS3, TOM1, TRAPPC10, TRIM25, TRIP12, UBE2H, USP12, VASP, WDFY3, WDR26, WDR81, WDTC1, XPO6, ZDHHC5, ZDHHC7, ZNFX1, ZSWIM8, ZYX

Gene list: Gingival fibromatosis 1
